# negative regulation of phosphorylation (GO:0042326)

Organism: Rattus norvegicus
Source: miEAA, GO Annotations indirect mature

microRNAs (9):
rno-miR-138-5p, rno-miR-140-5p, rno-miR-200a-3p, rno-miR-221-3p, rno-miR-222-3p, rno-miR-30b-5p, rno-miR-34a-5p, rno-miR-93-5p, rno-miR-9a-5p
